# normal farnesyltranstransferase activity

Organism: Schizosaccharomyces pombe
Source: PomBase single-locus phenotype annotations

A molecular function phenotype in which the observed rate of farnesyltranstransferase activity is normal (i.e. indistinguishable from wild type).

Genes whose perturbation gives this phenotype (1):
- fps1 (geranyltranstransferase Fps1): fps1-R104Q (amino_acid_mutation, Not assayed or wild type, Enzyme assay data) PMID:17596513

Identifier: FYPO:0004779
Parent terms: is a normal catalytic activity
